Organism: Homo sapiens
Source: DSigDB
Evidence: approved drug, PubChem bioassay activity

Targets (7):
- ABCC8 (ATP binding cassette subfamily C member 8)
- MAP1LC3A (microtubule associated protein 1 light chain 3 alpha)
- ESR1 (estrogen receptor 1): Potency 30.6379 uM
- GLS (glutaminase): Potency 10.0 uM
- DRD2 (dopamine receptor D2)
- KCNJ11 (potassium inwardly rectifying channel subfamily J member 11)
- MPI (mannose phosphate isomerase)

Compound: tolazamide
